Organism: Homo sapiens
Source: CellMarker 2.0
Tissue: Undefined
Condition: Head and neck squamous cell carcinoma

Marker genes (3):
- MS4A1 (membrane spanning 4-domains A1): reported as CD20; experiment (PMID 33208941)
- CD19 (CD19 molecule): experiment (PMID 33208941)
- TFRC (transferrin receptor): reported as CD71; experiment (PMID 33208941)

Cell type: Activated B cell, Undefined, Head and neck squamous cell carcinoma
Cell Ontology: CL:0000236
Papers: Defining HPV-specific B cell responses in patients with head and neck cancer. Nature 2020 (PMID 33208941)
